# ANXA11

Organism: Homo sapiens
Source: miEAA, NPInter mature

microRNAs (24):
hsa-miR-1200, hsa-miR-153-3p, hsa-miR-15a-3p, hsa-miR-15b-3p, hsa-miR-16-1-3p, hsa-miR-186-3p, hsa-miR-195-3p, hsa-miR-25-3p, hsa-miR-3132, hsa-miR-324-3p, hsa-miR-363-5p, hsa-miR-367-3p, hsa-miR-370-3p, hsa-miR-374b-3p, hsa-miR-424-3p, hsa-miR-4324, hsa-miR-449b-3p, hsa-miR-485-3p, hsa-miR-494-3p, hsa-miR-497-3p, hsa-miR-6838-5p, hsa-miR-6884-5p, hsa-miR-92a-1-5p, hsa-miR-92b-3p
